Transcription factor: RFX2 (regulatory factor X2)
Species: Homo sapiens
Database: ChEA3, ARCHS4 co-expression library
Content: the 300 genes whose expression follows the factor's most closely across public RNA-seq samples

Co-expressed genes (300):
ZMYND10, RSPH1, TPPP3, UBXN10, LDLRAD1, FOXJ1, EFHC1, MTND4LP26, SAXO2, SNTN, TEKT1, DNAI2, DRC3, CDHR3, ODAD1, LRRC46, CLXN, CIBAR2, WDR38, TMEM231, NWD1, SPAG6, ROPN1L, CFAP73, CIMAP3,
CFAP45, DNAAF1, CFAP65, LRRC10B, GAS2L2, ANP32BP2, CAPS, CFAP126, DRC1, LRRC74B, DNAI1, CCDC17, CAPSL, CCDC33, TMEM190, LRRC71, ALDH3B1, RSPH4A, MS4A8, DCDC2B, CFAP157, LRRC23, CD164L2, TSPAN19, DNALI1,
SPATA18, TTLL9, FAM216B, CFAP52, CFAP221, DNAH2, CCDC78, VWA3B, AK7, FHAD1, CFAP263, PLEKHS1, CFAP70, CCDC40, CROCC2, PRR29, ANKRD66, CFAP100, STOML3, MORN5, RAB36, CCDC190, CFAP91, APOBEC4, FAM81B,
RSPH10B, CHST9, CYP4B1, CFAP77, MLF1, CFAP57, SPEF1, CCDC146, CYP2F1, LOC102723475, CFAP46, FAM227A, ARMC3, AGBL2, RSPH10B2, SCGB1A1, SLC22A4, HYDIN, TIPE1, TUBA4B, MAP3K19, CFAP43, RABL2B, EFCAB6, TOGARAM2,
TSPAN1, EFCAB12, VWA3A, CFAP206, DYDC2, LHFPL5, ANKLE1, DNAH3, KIAA2012, STK33, CFAP69, NPHP1, MAPK15, EPPIN, SPEF2, CFAP44, DRC7, DTHD1, TCTN2, OR2B11, PPIL6, SAGE4P, ODAD4, SLC44A4, TCTN1,
BPIFB1, MDH1B, DUOX1, STMND1, ODAD2, FANK1, ECT2L, CFAP74, RABL2A, TMEM67, IFT172, RAD23B, PLEKHG7, CETN2, CCDC60, CNGA4, ZNF440, CLIC6, DNAH10, CDHR4, ODAD3, IPO7, SCGB3A1, DYNLRB2, KCNE1,
CATIP, ADGB, ADH7, DCDC1, TAC4, DNAH7, SPATA6L, DLEC1, DRC9, TEX9, ANKUB1, DNAJB13, DNAH9, SPATA2P1, MARCHF10, BEST1, SHISAL2A, OLA1P3, TEKT4, MORN3, ELAPOR1, DRC8, CCDC30, SPAG8, SPAG16,
LRRC59, VWA7, MYCBPAP, CAPS2, FOXL2NB, NEK5, ZBBX, NEK10, PPP5D1P, HNRNPL, BBOF1, FAM47E, DNAH6, EIF4G1, EFHB, CFAP92, GOLGA2P5, TTC21A, TEKT2, DRC12, IFT22, NHLRC4, TFAP4, WFDC2, SCG5,
U2AF2, DNAAF3, DNAL1, YWHAG, ZNF713, PRPF19, SPATA17, OSCP1, CFAP184, KIF6, ALPK1, C5AR2, CCDC187, OR7D2, MOK, CFAP144, CEP126, INTU, PCDHGA8, SPA17, CIMIP2B, SPAG17, KIR3DX1, TMC4, CFC1,
GANAB, SERBP1, CACNG6, ZNF665, KPNB1, ATP5MFP6, FBXO15, TTLL10, TOMM20, PACRG, HNRNPAB, ARSG, SAXO4, ZNF774, RGPD5, ADGRD2, MSMB, USP5, CCDC125, LRTOMT, TTC29, NFE2L1, APH1A, FGD4, SLC14A2,
GTF2IRD2, AK9, PCDHA4, NXNL2, AK8, RIBC1, TRIM73, ODF2L, LRRC56, PCSK1N, IL5RA, DNAH12, CFAP99, IFT38, MUC5AC, MOGS, CC2D2A, PKD1L2, INSL6, STARD8, FAM221A, SEC14L3, RPL12, LRRC36, LMNB2,
DZIP1L, SND1, CCDC57, CCDC122, HTN1, NOP9, TMEM116, HDGF, TMEM232, KIF19, ZBTB8B, NACC1, CD99, MLEC, TCF23, ZNF674, KASH5, UGT2A1, RPL27, WTIP, MTA2, CHST6, BLTP2, TREML2, IGFL4
